# protein phosphatase 1 binding

Organism: Gallus gallus
Source: Gene Ontology annotations
Aspect: molecular function
Evidence codes: IBA biological aspect of ancestor; IEA electronic annotation; ISS sequence or structural similarity

Binding to a protein phosphatase 1.

Genes annotated directly (2):
- PHACTR4 (phosphatase and actin regulator 4): enables, IEA; ISS
- SH3RF2 (SH3 domain containing ring finger 2): enables, IBA; IEA

Genes annotated directly: enables, IBA (5):
GINS4 PPP1R3D A0A8V0Y9D4 LOC121111712 PPP1R3A

Genes annotated directly: enables, IEA (4):
- KCNQ1 (potassium voltage-gated channel subfamily Q member 1)
- SHOC2 (SHOC2, leucine rich repeat scaffold protein)
- TCTEX1D4 (Tctex1 domain containing 4)
- FER (fer (fps/fes related) tyrosine kinase)

Identifier: GO:0008157
Parent terms: is a protein phosphatase binding
